Organism: Gallus gallus
Source: miEAA, miRTarBase mature

microRNAs (1):
gga-miR-126-3p

microRNA set: SPRED1
